Organism: Homo sapiens
Source: miEAA, miRPathDB GO Cellular component mature

microRNAs (2):
hsa-miR-520d-5p hsa-miR-524-5p

microRNA set: lamin filament
